Organism: Rattus norvegicus
Source: Alliance of Genome Resources disease annotations
Evidence codes: IEA electronic annotation

Associated genes (3):
- Pkd2 (polycystin 2, transient receptor potential cation channel): implicated via orthology, IEA based on PKD2 (Hsa), Pkd2 (Dme), Pkd2 (Mmu)
- Pkd2l1 (polycystin 2 like 1, transient receptor potential cation channel): implicated via orthology, IEA based on Pkd2 (Dme)
- Pkd2l2 (polycystin 2 like 2, transient receptor potential cation channel): implicated via orthology, IEA based on Pkd2 (Dme)

Disease: polycystic kidney disease 2
A autosomal dominant polycystic kidney disease that has material basis in autosomal dominant inheritance of mutation in the PKD2 gene on chromosome 4q22.1.
Identifier: DOID:0110859
Synonyms: adult polycystic kidney disease type 2; adult polycystic kidney disease, type II; APKD2; PKD2; polycystic kidney disease, type 2; polycystic kidney, type 2 autosomal dominant disease
Parent terms: is a autosomal dominant polycystic kidney disease
